# catecholaminergic polymorphic ventricular tachycardia 2

Organism: Homo sapiens
Source: Rat Genome Database disease ontology annotations
Evidence codes: IAGP association of genotype and phenotype; ISS sequence or structural similarity

A catecholaminergic polymorphic ventricular tachycardia that is characterized by autosomal recessive inheritance and has material basis in homozygous or compound heterozygous mutation in the CASQ2 gene on chromosome 1p13.

Genes annotated directly (2):
- CASQ2 (calsequestrin 2): IAGP from ClinVar; IAGP from OMIM; IAGP from ClinVar PMID:12386154; 14 more
- RYR2 (ryanodine receptor 2): IAGP from ClinVar

Identifier: DOID:0060676
Synonyms: CPVT2; CVPT2; ventricular tachycardia, stress-induced polymorphic 2; VTSIP2
Parent terms: is a catecholaminergic polymorphic ventricular tachycardia
